Organism: Saccharomyces cerevisiae S288C
Source: Gene Ontology annotations
Aspect: cellular component
Evidence codes: IPI physical interaction

Genes annotated directly (1):
- ARG2 (acetyl-CoA:L-glutamate N-acetyltransferase): part of, IPI PMID:11553611

GO term: NAGS/NAGK complex
A protein complex that acts both as N-acetylglutamate synthase (NAGS) catalysing the production of N-Acetylglutamate from glutamate and acetyl-CoA, and as N-acetylglutamate kinase (NAGK) catalysing the reaction ATP + N-acetyl-L-glutamate = ADP + N-acetyl-L-glutamyl 5-phosphate.
Identifier: GO:0106098
Parent terms: is a protein acetyltransferase complex; is a transferase complex, transferring phosphorus-containing groups; is a mitochondrial protein-containing complex; part of mitochondrial matrix
